# TET2 (tet methylcytosine dioxygenase 2) (part 2 of 5)

Organism: Homo sapiens
Source: GTRD 20.06
Method: at least one ChIP-seq meta-cluster of the factor in the promoter, -1000 to +100 bp from the transcription start site

Bound genes, continued:
DAG1, DAGLA, DAGLB, DALRD3, DANCR, DAND5, DAP, DAP3, DAPK2, DAPK3, DARS1, DARS2, DAXX, DAZAP1, DAZAP2, DBF4, DBI, DBIL5P, DBN1, DBNDD2, DBNL, DBP, DBR1, DCAF1, DCAF11,
DCAF12, DCAF13, DCAF15, DCAF16, DCAF17, DCAF4, DCAF5, DCAF6, DCAF7, DCAF8, DCAKD, DCBLD1, DCBLD2, DCDC2, DCLRE1B, DCLRE1C, DCP1A, DCP1B, DCP2, DCPH1, DCTN1, DCTN2, DCTN3, DCTN4, DCTN5,
DCTN6, DCTN6-DT, DCTPP1, DCUN1D1, DCUN1D2, DCUN1D3, DCUN1D4, DCUN1D5, DCXR, DCXR-DT, DDA1, DDAH2, DDB1, DDB2, DDC-AS1, DDHD1, DDHD1-DT, DDHD2, DDI2, DDIAS, DDIT3, DDIT4, DDOST, DDR1, DDRGK1,
DDX1, DDX10, DDX11, DDX11-AS1, DDX11L10, DDX11L2, DDX17, DDX18, DDX19A, DDX19A-DT, DDX19B, DDX24, DDX25, DDX27, DDX28, DDX31, DDX39A, DDX39B, DDX39B-AS1, DDX3X, DDX41, DDX42, DDX43, DDX46, DDX47,
DDX49, DDX5, DDX50, DDX51, DDX52, DDX55, DDX56, DDX59, DDX59-AS1, DDX6, DECR1, DECR2, DEDD, DEDD2, DEF6, DEF8, DEFB109F, DEGS2, DEK, DELE1, DEMA1, DENND10, DENND11, DENND1A, DENND2B,
DENND2C, DENND3, DENND3-AS1, DENND4A, DENND4B, DENND4C, DENND6A, DENND6A-DT, DENND6B, DENR, DEPDC1B, DEPDC5, DEPP1, DEPTOR, DERA, DERL1, DESI1, DESI2, DET1, DEXI, DFFA, DFFB, DGAT1, DGAT2, DGAT2-DT,
DGCR2, DGCR6L, DGCR8, DGKA, DGKE, DGKQ, DGKZ, DGLUCY, DGUOK, DHCR24, DHCR7, DHCR7-DT, DHDDS, DHDH, DHFR, DHFR2, DHH-AS1, DHODH, DHPS, DHRS1, DHRS11, DHRS12, DHRS13, DHRS4, DHRS4-AS1,
DHRS4L1, DHRS7, DHRS7B, DHTKD1, DHX15, DHX16, DHX29, DHX32, DHX33, DHX34, DHX35, DHX36, DHX37, DHX38, DHX40, DHX57, DHX8, DHX9, DIABLO, DIAPH1, DIAPH1-AS1, DIAPH3, DICER1, DICER1-AS1, DIDO1,
DIMT1, DIP2A, DIP2B, DIP2C, DIPK1A, DIPK2A, DIRAS2, DIRC3, DIS3, DIS3L2, DISC1, DISP2, DISP3, DIXDC1, DKC1, DKFZP434A062, DKK1, DKKL1, DLAT, DLC1, DLD, DLEU2, DLG1, DLG2, DLG3,
DLG4, DLG5, DLGAP4, DLGAP4-AS1, DLGAP5, DLL1, DLST, DLX1, DLX2, DLX3, DLX4, DMAC2, DMAC2L, DMAP1, DMGDH, DMKN, DMTF1, DMTF1-AS1, DMWD, DMXL1, DMXL2, DNA2, DNAAF1, DNAAF10, DNAAF11,
DNAAF19, DNAAF3, DNAAF4, DNAAF4-CCPG1, DNAAF5, DNAAF6, DNAAF8, DNAH14, DNAH2, DNAH6, DNAH7, DNAI1, DNAI3, DNAI4, DNAI7, DNAJA1, DNAJA3, DNAJA4, DNAJB1, DNAJB11, DNAJB12, DNAJB13, DNAJB14, DNAJB2, DNAJB4,
DNAJB5, DNAJB5-DT, DNAJB6, DNAJB9, DNAJC1, DNAJC10, DNAJC11, DNAJC14, DNAJC16, DNAJC17, DNAJC18, DNAJC19, DNAJC2, DNAJC21, DNAJC25, DNAJC25-GNG10, DNAJC27, DNAJC27-AS1, DNAJC28, DNAJC3, DNAJC3-DT, DNAJC30, DNAJC4, DNAJC5, DNAJC5B,
DNAJC6, DNAJC7, DNAJC8, DNAJC9-AS1, DNAL1, DNAL4, DNASE1, DNASE1L1, DNASE2, DNHD1, DNLZ, DNM1, DNM1L, DNM2, DNMT1, DNMT3A, DNMT3B, DNPEP, DNPEP-AS1, DNPH1, DNTTIP1, DNTTIP2, DOC2A, DOCK5, DOCK7,
DOCK7-DT, DOCK8, DOK1, DOK4, DOK7, DOLK, DOLPP1, DONSON, DOP1A, DORIP1, DOT1L, DPAGT1, DPF1, DPF2, DPF3, DPH1, DPH2, DPH3, DPH5, DPH5-DT, DPH6, DPH6-DT, DPH7, DPM1, DPM2,
DPM3, DPP3, DPP7, DPP8, DPP9, DPY19L1, DPY19L2P3, DPY19L3, DPY19L3-DT, DPY19L4, DPY30, DPYSL2, DR1, DRAM1, DRAM2, DRAP1, DRC1, DRC10, DRC12, DRC3, DRC4, DRC9, DRD1, DRG1, DRG2,
DROSHA, DSCAM-AS1, DSCAML1, DSCC1, DSE, DSG2, DSN1, DSP, DSP-AS1, DST, DSTN, DSTYK, DTD1, DTD2, DTL, DTNA, DTNB, DTNBP1, DTWD1, DTX1, DTX3L, DTYMK, DUBR, DUS1L, DUS2,
DUS3L, DUS4L, DUSP1, DUSP10, DUSP11, DUSP14, DUSP16, DUSP18, DUSP19, DUSP2, DUSP22, DUSP23, DUSP3, DUSP4, DUSP5, DUSP6, DUSP7, DUSP8, DXO, DYM, DYNC1H1, DYNC1I2, DYNC1LI1, DYNC1LI2, DYNC1LI2-DT,
DYNC2H1, DYNC2I1, DYNC2I2, DYNC2LI1, DYNLL1, DYNLL2, DYNLL2-DT, DYNLRB1, DYNLRB2, DYNLT1, DYNLT2, DYNLT2B, DYNLT3, DYNLT4, DYRK1A, DYRK1B, DYRK2, DYRK3, DYRK3-AS1, DYSF, DZANK1, DZIP1L, DZIP3, E2F1, E2F3,
E2F4, E2F6, E2F7, E2F8, E4F1, EAF1, EAF2, EAPP, EARS2, EBAG9, EBF1, EBLN3P, EBNA1BP2, EBP, ECD, ECE1, ECE2, ECH1, ECHDC2, ECHS1, ECI1, ECM1, ECPAS, ECSIT, ECT2,
EDA, EDAR, EDC3, EDC4, EDEM1, EDEM2, EDEM3, EDF1, EDIL3, EDIL3-DT, EDN1, EDN2, EDRF1, EDRF1-DT, EEA1, EED, EEF1A1, EEF1A1P23, EEF1A1P45, EEF1AKMT1, EEF1AKMT2, EEF1AKMT3, EEF1B2, EEF1D, EEF1E1,
EEF1G, EEF2, EEF2K, EEF2KMT, EEFSEC, EEIG1, EEIG2, EEPD1, EFCAB10, EFCAB11, EFCAB12, EFCAB13, EFCAB14, EFCAB6, EFCAB6-DT, EFCAB7, EFEMP2, EFHB, EFHC1, EFL1, EFNA1, EFNA3, EFNA4, EFNA4-EFNA3, EFNB1,
EFNB2, EFR3B, EFTUD2, EGFL8, EGFR, EGILA, EGLN2, EGLN3, EGR2, EGR3, EGR4, EHBP1, EHBP1L1, EHD1, EHD2, EHD3, EHF, EHHADH, EHMT1, EI24, EID1, EID2B, EIF1, EIF1AD, EIF1AX,
EIF1B, EIF2A, EIF2AK1, EIF2AK2, EIF2AK3, EIF2AK3-DT, EIF2AK4, EIF2B1, EIF2B2, EIF2B3, EIF2B4, EIF2B5, EIF2D, EIF2S1, EIF2S2, EIF2S3, EIF3B, EIF3D, EIF3E, EIF3F, EIF3G, EIF3H, EIF3I, EIF3K, EIF3L,
EIF4A1, EIF4A2, EIF4A3, EIF4B, EIF4E, EIF4E2, EIF4EBP3, EIF4ENIF1, EIF4G1, EIF4G2, EIF4G3, EIF4H, EIF5, EIF5A, EIF5A2, EIF5B, EIF6, EIPR1, ELAC1, ELAC2, ELAPOR1, ELAPOR2, ELAVL1, ELF2, ELF3,
ELF4, ELFN2, ELK1, ELK2AP, ELK4, ELL, ELL2, ELL3, ELMO2, ELMO3, ELMOD2, ELMOD3, ELN, ELOA-AS1, ELOB, ELOC, ELOF1, ELOVL1, ELOVL2, ELOVL2-AS1, ELOVL5, ELOVL7, ELP1, ELP2, ELP4,
ELP5, ELP6, EMC1, EMC1-AS1, EMC10, EMC2, EMC3, EMC4, EMC6, EMC7, EMC8, EMC9, EMD, EME1, EME2, EMG1, EMG1-1, EML1, EML2, EML2-AS1, EML4, EML5, EML6, EMP2, EMP3,
EMSY, EMSY-DT, EMX1, EN2, EN2-DT, ENAH, ENDOG, ENDOV, ENGASE, ENHO, ENKD1, ENKUR, ENO1, ENO1-AS1, ENO3, ENO4, ENOPH1, ENOSF1, ENOX2, ENPP3, ENPP4, ENPP5, ENSA, ENSG00000004866, ENSG00000063587,
ENSG00000064489, ENSG00000100101, ENSG00000105793, ENSG00000111671, ENSG00000111780, ENSG00000111850, ENSG00000116957, ENSG00000119812, ENSG00000120341, ENSG00000120709, ENSG00000124224, ENSG00000124593, ENSG00000125695, ENSG00000130703, ENSG00000133961, ENSG00000137843, ENSG00000139323, ENSG00000140650, ENSG00000141858, ENSG00000141979, ENSG00000144455, ENSG00000144785, ENSG00000145075, ENSG00000145391, ENSG00000145979,
ENSG00000148362, ENSG00000149557, ENSG00000151327, ENSG00000152926, ENSG00000156273, ENSG00000158169, ENSG00000159216, ENSG00000159239, ENSG00000163156, ENSG00000163602, ENSG00000164053, ENSG00000166272, ENSG00000166848, ENSG00000167774, ENSG00000167807, ENSG00000168852, ENSG00000169093, ENSG00000170919, ENSG00000171570, ENSG00000173366, ENSG00000174840, ENSG00000175170, ENSG00000176124, ENSG00000176700, ENSG00000176912,
ENSG00000177337, ENSG00000178636, ENSG00000178734, ENSG00000178882, ENSG00000179082, ENSG00000180071, ENSG00000180385, ENSG00000181135, ENSG00000181222, ENSG00000182621, ENSG00000183586, ENSG00000184012, ENSG00000184414, ENSG00000185168, ENSG00000186184, ENSG00000186301, ENSG00000186493, ENSG00000186854, ENSG00000188002, ENSG00000188185, ENSG00000188223, ENSG00000188280, ENSG00000196295, ENSG00000196301, ENSG00000196605,
ENSG00000196741, ENSG00000196826, ENSG00000196951, ENSG00000197099, ENSG00000197912, ENSG00000197943, ENSG00000198106, ENSG00000198211, ENSG00000200084, ENSG00000200570, ENSG00000202360, ENSG00000203321, ENSG00000203441, ENSG00000203546, ENSG00000203709, ENSG00000203804, ENSG00000204055, ENSG00000204060, ENSG00000204685, ENSG00000204709, ENSG00000204860, ENSG00000205464, ENSG00000205534, ENSG00000205579, ENSG00000205622,
ENSG00000206145, ENSG00000206828, ENSG00000212127, ENSG00000212978, ENSG00000213160, ENSG00000213228, ENSG00000213888, ENSG00000213904, ENSG00000214106, ENSG00000214369, ENSG00000214439, ENSG00000214796, ENSG00000214826, ENSG00000214867, ENSG00000214900, ENSG00000215067, ENSG00000215154, ENSG00000215156, ENSG00000215158, ENSG00000215440, ENSG00000215447, ENSG00000215464, ENSG00000215790, ENSG00000215878, ENSG00000216519,
ENSG00000216775, ENSG00000217241, ENSG00000217801, ENSG00000219993, ENSG00000220412, ENSG00000220804, ENSG00000223396, ENSG00000223398, ENSG00000223473, ENSG00000223478, ENSG00000223503, ENSG00000223559, ENSG00000223635, ENSG00000223653, ENSG00000223691, ENSG00000223725, ENSG00000223734, ENSG00000223745, ENSG00000223768, ENSG00000223797, ENSG00000223799, ENSG00000223813, ENSG00000224001, ENSG00000224032, ENSG00000224043,
ENSG00000224093, ENSG00000224157, ENSG00000224311, ENSG00000224441, ENSG00000224467, ENSG00000224505, ENSG00000224614, ENSG00000224616, ENSG00000224647, ENSG00000224786, ENSG00000224897, ENSG00000224911, ENSG00000224988, ENSG00000225039, ENSG00000225046, ENSG00000225138, ENSG00000225194, ENSG00000225205, ENSG00000225264, ENSG00000225302, ENSG00000225442, ENSG00000225506, ENSG00000225510, ENSG00000225511, ENSG00000225521,
ENSG00000225642, ENSG00000225813, ENSG00000225969, ENSG00000225975, ENSG00000225979, ENSG00000225981, ENSG00000226200, ENSG00000226419, ENSG00000226435, ENSG00000226445, ENSG00000226510, ENSG00000226652, ENSG00000226659, ENSG00000226747, ENSG00000226803, ENSG00000226819, ENSG00000226853, ENSG00000226900, ENSG00000226912, ENSG00000227014, ENSG00000227036, ENSG00000227110, ENSG00000227141, ENSG00000227195, ENSG00000227398,
ENSG00000227486, ENSG00000227492, ENSG00000227543, ENSG00000227589, ENSG00000227702, ENSG00000227766, ENSG00000227775, ENSG00000227799, ENSG00000227910, ENSG00000228007, ENSG00000228015, ENSG00000228020, ENSG00000228043, ENSG00000228065, ENSG00000228144, ENSG00000228175, ENSG00000228236, ENSG00000228242, ENSG00000228262, ENSG00000228265, ENSG00000228274, ENSG00000228288, ENSG00000228293, ENSG00000228323, ENSG00000228327,
ENSG00000228350, ENSG00000228393, ENSG00000228404, ENSG00000228432, ENSG00000228450, ENSG00000228616, ENSG00000228624, ENSG00000228782, ENSG00000228801, ENSG00000228839, ENSG00000228903, ENSG00000228917, ENSG00000228918, ENSG00000229388, ENSG00000229473, ENSG00000229498, ENSG00000229539, ENSG00000229582, ENSG00000229666, ENSG00000229766, ENSG00000229862, ENSG00000229947, ENSG00000229970, ENSG00000229989, ENSG00000230021,
ENSG00000230046, ENSG00000230091, ENSG00000230157, ENSG00000230310, ENSG00000230530, ENSG00000230555, ENSG00000230641, ENSG00000230658, ENSG00000230866, ENSG00000230955, ENSG00000230964, ENSG00000230992, ENSG00000231004, ENSG00000231150, ENSG00000231154, ENSG00000231170, ENSG00000231188, ENSG00000231294, ENSG00000231304, ENSG00000231445, ENSG00000231468, ENSG00000231547, ENSG00000231550, ENSG00000231770, ENSG00000231840,
ENSG00000231856, ENSG00000231881, ENSG00000231920, ENSG00000232065, ENSG00000232098, ENSG00000232104, ENSG00000232121, ENSG00000232136, ENSG00000232202, ENSG00000232238, ENSG00000232298, ENSG00000232445, ENSG00000232559, ENSG00000233058, ENSG00000233203, ENSG00000233225, ENSG00000233246, ENSG00000233396, ENSG00000233483, ENSG00000233511, ENSG00000233639, ENSG00000233797, ENSG00000233806, ENSG00000233825, ENSG00000233937,
ENSG00000234062, ENSG00000234076, ENSG00000234261, ENSG00000234350, ENSG00000234494, ENSG00000234509, ENSG00000234678, ENSG00000234690, ENSG00000234699, ENSG00000234928, ENSG00000234967, ENSG00000235010, ENSG00000235042, ENSG00000235084, ENSG00000235214, ENSG00000235237, ENSG00000235347, ENSG00000235790, ENSG00000235910, ENSG00000235944, ENSG00000236021, ENSG00000236153, ENSG00000236200, ENSG00000236255, ENSG00000236269,
ENSG00000236352, ENSG00000236514, ENSG00000236519, ENSG00000236527, ENSG00000236555, ENSG00000236617, ENSG00000237004, ENSG00000237021, ENSG00000237054, ENSG00000237126, ENSG00000237264, ENSG00000237276, ENSG00000237298, ENSG00000237301, ENSG00000237436, ENSG00000237753, ENSG00000237854, ENSG00000237879, ENSG00000237945, ENSG00000237978, ENSG00000237980, ENSG00000238045, ENSG00000238058, ENSG00000238123, ENSG00000238166,
ENSG00000238221, ENSG00000238287, ENSG00000238290, ENSG00000239445, ENSG00000239523, ENSG00000239899, ENSG00000239911, ENSG00000239969, ENSG00000239985, ENSG00000240050, ENSG00000240063, ENSG00000240429, ENSG00000240790, ENSG00000240875, ENSG00000241143, ENSG00000241913, ENSG00000242073, ENSG00000242136, ENSG00000242759, ENSG00000243024, ENSG00000243479, ENSG00000243491, ENSG00000243993, ENSG00000244036, ENSG00000244239,
ENSG00000244541, ENSG00000244560, ENSG00000244573, ENSG00000244619, ENSG00000244627, ENSG00000244879, ENSG00000245059, ENSG00000245281, ENSG00000245322, ENSG00000245468, ENSG00000245526, ENSG00000245552, ENSG00000245694, ENSG00000245750, ENSG00000245904, ENSG00000245910, ENSG00000245958, ENSG00000246250, ENSG00000246263, ENSG00000246323, ENSG00000246560, ENSG00000246889, ENSG00000246982, ENSG00000247317, ENSG00000247735,
ENSG00000248101, ENSG00000248161, ENSG00000248275, ENSG00000248503, ENSG00000248740, ENSG00000248807, ENSG00000248846, ENSG00000248861, ENSG00000248925, ENSG00000248993, ENSG00000249085, ENSG00000249141, ENSG00000249240, ENSG00000249494, ENSG00000249540, ENSG00000249572, ENSG00000249650, ENSG00000249673, ENSG00000249740, ENSG00000249755, ENSG00000249846, ENSG00000249898, ENSG00000249986, ENSG00000249996, ENSG00000250061,
ENSG00000250222, ENSG00000250264, ENSG00000250299, ENSG00000250522, ENSG00000250600, ENSG00000250644, ENSG00000250762, ENSG00000250770, ENSG00000250914, ENSG00000250938, ENSG00000251015, ENSG00000251131, ENSG00000251161, ENSG00000251298, ENSG00000251396, ENSG00000251508, ENSG00000251535, ENSG00000251537, ENSG00000251670, ENSG00000252211, ENSG00000252787, ENSG00000253125, ENSG00000253320, ENSG00000253364, ENSG00000253395,
ENSG00000253445, ENSG00000253477, ENSG00000253549, ENSG00000253552, ENSG00000253582, ENSG00000253603, ENSG00000253618, ENSG00000253669, ENSG00000253695, ENSG00000253720, ENSG00000253819, ENSG00000253865, ENSG00000254010, ENSG00000254271, ENSG00000254275, ENSG00000254279, ENSG00000254286, ENSG00000254308, ENSG00000254333, ENSG00000254479, ENSG00000254553, ENSG00000254635, ENSG00000254678, ENSG00000254699, ENSG00000254708,
ENSG00000254732, ENSG00000254735, ENSG00000254762, ENSG00000254791, ENSG00000254854, ENSG00000254860, ENSG00000254929, ENSG00000254973, ENSG00000255073, ENSG00000255104, ENSG00000255121, ENSG00000255136, ENSG00000255139, ENSG00000255145, ENSG00000255198, ENSG00000255234, ENSG00000255236, ENSG00000255254, ENSG00000255292, ENSG00000255339, ENSG00000255427, ENSG00000255432, ENSG00000255439, ENSG00000255507, ENSG00000255508,
ENSG00000255513, ENSG00000255517, ENSG00000255568, ENSG00000255606, ENSG00000255663, ENSG00000255835, ENSG00000255899, ENSG00000255949, ENSG00000255966, ENSG00000256007, ENSG00000256028, ENSG00000256030, ENSG00000256035, ENSG00000256044, ENSG00000256073, ENSG00000256100, ENSG00000256206, ENSG00000256407, ENSG00000256448, ENSG00000256500, ENSG00000256514, ENSG00000256566, ENSG00000256591, ENSG00000256632, ENSG00000256646,
ENSG00000256720, ENSG00000256825, ENSG00000256904, ENSG00000256943, ENSG00000256950, ENSG00000256966, ENSG00000256982, ENSG00000257052, ENSG00000257135, ENSG00000257252, ENSG00000257303, ENSG00000257327, ENSG00000257341, ENSG00000257379, ENSG00000257433, ENSG00000257489, ENSG00000257512, ENSG00000257622, ENSG00000257767, ENSG00000257800, ENSG00000257818, ENSG00000257830, ENSG00000257921, ENSG00000257994, ENSG00000258017,
ENSG00000258072, ENSG00000258101, ENSG00000258186, ENSG00000258202, ENSG00000258230, ENSG00000258244, ENSG00000258256, ENSG00000258311, ENSG00000258325, ENSG00000258384, ENSG00000258446, ENSG00000258457, ENSG00000258465, ENSG00000258539, ENSG00000258591, ENSG00000258623, ENSG00000258633, ENSG00000258653, ENSG00000258655, ENSG00000258658, ENSG00000258665, ENSG00000258666, ENSG00000258674, ENSG00000258690, ENSG00000258691,
ENSG00000258704, ENSG00000258728, ENSG00000258748, ENSG00000258790, ENSG00000258881, ENSG00000258924, ENSG00000258957, ENSG00000258982, ENSG00000258999, ENSG00000259053, ENSG00000259054, ENSG00000259059, ENSG00000259060, ENSG00000259066, ENSG00000259080, ENSG00000259115, ENSG00000259132, ENSG00000259164, ENSG00000259215, ENSG00000259242, ENSG00000259251, ENSG00000259316, ENSG00000259347, ENSG00000259349, ENSG00000259441,
ENSG00000259461, ENSG00000259467, ENSG00000259522, ENSG00000259577, ENSG00000259580, ENSG00000259595, ENSG00000259641, ENSG00000259657, ENSG00000259685, ENSG00000259687, ENSG00000259784, ENSG00000259786, ENSG00000259826, ENSG00000259827, ENSG00000259843, ENSG00000259867, ENSG00000259943, ENSG00000260000, ENSG00000260007, ENSG00000260018, ENSG00000260057, ENSG00000260081, ENSG00000260093, ENSG00000260101, ENSG00000260170,
ENSG00000260173, ENSG00000260213, ENSG00000260219, ENSG00000260233, ENSG00000260249, ENSG00000260274, ENSG00000260285, ENSG00000260342, ENSG00000260352, ENSG00000260404, ENSG00000260430, ENSG00000260443, ENSG00000260475, ENSG00000260498, ENSG00000260519, ENSG00000260526, ENSG00000260565, ENSG00000260572, ENSG00000260608, ENSG00000260624, ENSG00000260641, ENSG00000260650, ENSG00000260669, ENSG00000260702, ENSG00000260729,
ENSG00000260735, ENSG00000260742, ENSG00000260774, ENSG00000260778, ENSG00000260806, ENSG00000260874, ENSG00000260899, ENSG00000260927, ENSG00000260992, ENSG00000261002, ENSG00000261029, ENSG00000261067, ENSG00000261071, ENSG00000261147, ENSG00000261202, ENSG00000261220, ENSG00000261242, ENSG00000261349, ENSG00000261423, ENSG00000261431, ENSG00000261459, ENSG00000261485, ENSG00000261487, ENSG00000261553, ENSG00000261575,
ENSG00000261595, ENSG00000261606, ENSG00000261717, ENSG00000261759, ENSG00000261804, ENSG00000261832, ENSG00000261884, ENSG00000261886, ENSG00000262099, ENSG00000262302, ENSG00000262304, ENSG00000262481, ENSG00000262587, ENSG00000262633, ENSG00000262660, ENSG00000262691, ENSG00000262708, ENSG00000262879, ENSG00000263020, ENSG00000263063, ENSG00000263212, ENSG00000263237, ENSG00000263293, ENSG00000263307, ENSG00000263312,
ENSG00000263370, ENSG00000263809, ENSG00000263884, ENSG00000263917, ENSG00000264148, ENSG00000264187, ENSG00000264545, ENSG00000264668, ENSG00000264772, ENSG00000264920, ENSG00000265008, ENSG00000265257, ENSG00000265342, ENSG00000265818, ENSG00000266202, ENSG00000266445, ENSG00000266575, ENSG00000266794, ENSG00000266824, ENSG00000266865, ENSG00000266904, ENSG00000266929, ENSG00000266933, ENSG00000266955, ENSG00000266969,
ENSG00000267001, ENSG00000267002, ENSG00000267047, ENSG00000267059, ENSG00000267110, ENSG00000267120, ENSG00000267121, ENSG00000267140, ENSG00000267173, ENSG00000267174, ENSG00000267228, ENSG00000267261, ENSG00000267265, ENSG00000267278, ENSG00000267280, ENSG00000267282, ENSG00000267314, ENSG00000267321, ENSG00000267334, ENSG00000267340, ENSG00000267395, ENSG00000267396, ENSG00000267416, ENSG00000267475, ENSG00000267532,
ENSG00000267552, ENSG00000267581, ENSG00000267642, ENSG00000267676, ENSG00000267699, ENSG00000267737, ENSG00000267740, ENSG00000267750, ENSG00000267751, ENSG00000267852, ENSG00000267858, ENSG00000267952, ENSG00000267980, ENSG00000267986, ENSG00000268061, ENSG00000268107, ENSG00000268133, ENSG00000268163, ENSG00000268173, ENSG00000268186, ENSG00000268230, ENSG00000268266, ENSG00000268279, ENSG00000268364, ENSG00000268400,
ENSG00000268510, ENSG00000268643, ENSG00000268729, ENSG00000268744, ENSG00000268750, ENSG00000268790, ENSG00000268858, ENSG00000268870, ENSG00000268889, ENSG00000269026, ENSG00000269038, ENSG00000269054, ENSG00000269139, ENSG00000269307, ENSG00000269388, ENSG00000269476, ENSG00000269516, ENSG00000269533, ENSG00000269590, ENSG00000269646, ENSG00000269755, ENSG00000269859, ENSG00000269921, ENSG00000269961, ENSG00000270024,
ENSG00000270136, ENSG00000270177, ENSG00000270299, ENSG00000270316, ENSG00000270347, ENSG00000270419, ENSG00000270604, ENSG00000270607, ENSG00000270673, ENSG00000270761, ENSG00000270775, ENSG00000270839, ENSG00000270876, ENSG00000270982, ENSG00000271002, ENSG00000271040, ENSG00000271064, ENSG00000271099, ENSG00000271200, ENSG00000271335, ENSG00000271361, ENSG00000271443, ENSG00000271538, ENSG00000271612, ENSG00000271707,
ENSG00000271741, ENSG00000271784, ENSG00000271849, ENSG00000271853, ENSG00000271855, ENSG00000271857, ENSG00000271888, ENSG00000271991, ENSG00000272081, ENSG00000272086, ENSG00000272104, ENSG00000272146, ENSG00000272162, ENSG00000272172, ENSG00000272192, ENSG00000272205, ENSG00000272259, ENSG00000272269, ENSG00000272273, ENSG00000272277, ENSG00000272384, ENSG00000272410, ENSG00000272438, ENSG00000272459, ENSG00000272523,
ENSG00000272524, ENSG00000272525, ENSG00000272556, ENSG00000272562, ENSG00000272617, ENSG00000272645, ENSG00000272657, ENSG00000272662, ENSG00000272663, ENSG00000272677, ENSG00000272679, ENSG00000272693, ENSG00000272721, ENSG00000272734, ENSG00000272741, ENSG00000272752, ENSG00000272772, ENSG00000272822, ENSG00000272853, ENSG00000272869, ENSG00000272888, ENSG00000272894, ENSG00000272896, ENSG00000272916, ENSG00000272931,
ENSG00000272933, ENSG00000272967, ENSG00000272969, ENSG00000272980, ENSG00000273015, ENSG00000273025, ENSG00000273046, ENSG00000273154, ENSG00000273155, ENSG00000273179, ENSG00000273184, ENSG00000273189, ENSG00000273249, ENSG00000273269, ENSG00000273270, ENSG00000273299, ENSG00000273340, ENSG00000273341, ENSG00000273345, ENSG00000273432, ENSG00000273472, ENSG00000273512, ENSG00000273654, ENSG00000273674, ENSG00000273734,
ENSG00000273796, ENSG00000274086, ENSG00000274173, ENSG00000274259, ENSG00000274322, ENSG00000274430, ENSG00000274760, ENSG00000274798, ENSG00000274874, ENSG00000274922, ENSG00000275198, ENSG00000275294, ENSG00000275386, ENSG00000275646, ENSG00000275674, ENSG00000275693, ENSG00000275860, ENSG00000276087, ENSG00000276089, ENSG00000276116, ENSG00000276302, ENSG00000276528, ENSG00000276784, ENSG00000276805, ENSG00000276923,
ENSG00000276958, ENSG00000276991, ENSG00000277013, ENSG00000277072, ENSG00000277108, ENSG00000277142, ENSG00000277269, ENSG00000277460, ENSG00000277511, ENSG00000277602, ENSG00000277830, ENSG00000277922, ENSG00000278013, ENSG00000278050, ENSG00000278113, ENSG00000278144, ENSG00000278382, ENSG00000278572, ENSG00000278900, ENSG00000278952, ENSG00000278966, ENSG00000278982, ENSG00000278986, ENSG00000279029, ENSG00000279040,
ENSG00000279048, ENSG00000279063, ENSG00000279114, ENSG00000279140, ENSG00000279197, ENSG00000279227, ENSG00000279259, ENSG00000279283, ENSG00000279306, ENSG00000279322, ENSG00000279329, ENSG00000279362, ENSG00000279378, ENSG00000279407, ENSG00000279412, ENSG00000279450, ENSG00000279584, ENSG00000279602, ENSG00000279605, ENSG00000279613, ENSG00000279631, ENSG00000279689, ENSG00000279691, ENSG00000279708, ENSG00000279742,
ENSG00000279747, ENSG00000279753, ENSG00000279774, ENSG00000279799, ENSG00000279835, ENSG00000279840, ENSG00000279865, ENSG00000279879, ENSG00000279886, ENSG00000279901, ENSG00000280032, ENSG00000280041, ENSG00000280129, ENSG00000280138, ENSG00000280161, ENSG00000280186, ENSG00000280187, ENSG00000280277, ENSG00000280303, ENSG00000280311, ENSG00000280320, ENSG00000280331, ENSG00000280359, ENSG00000280362, ENSG00000280367,
ENSG00000280368, ENSG00000280400, ENSG00000280417, ENSG00000280426, ENSG00000280440, ENSG00000280571, ENSG00000280607, ENSG00000280671, ENSG00000280717, ENSG00000280734, ENSG00000280893, ENSG00000280904, ENSG00000280916, ENSG00000280987, ENSG00000281010, ENSG00000281126, ENSG00000281311, ENSG00000281501, ENSG00000281641, ENSG00000281676, ENSG00000281808, ENSG00000282278, ENSG00000282527, ENSG00000282682, ENSG00000282827,
ENSG00000282836, ENSG00000282840, ENSG00000282988, ENSG00000282996, ENSG00000283142, ENSG00000283156, ENSG00000283196, ENSG00000283208, ENSG00000283224, ENSG00000283233, ENSG00000283234, ENSG00000283299, ENSG00000283332, ENSG00000283352, ENSG00000283411, ENSG00000283430, ENSG00000283549, ENSG00000283563, ENSG00000283580, ENSG00000283635, ENTPD1-AS1, ENTPD3-AS1, ENTPD5, ENTPD6, ENTPD7
